Cell type: Progenitor cell, Mammary gland, Breast Cancer
Species: Homo sapiens
Database: CellMarker 2.0
Cell Ontology: CL:0011026
Papers: CRYβB2 enhances tumorigenesis through upregulation of nucleolin in triple negative breast cancer. Oncogene 2021 (PMID 34341513)
Tissue: Mammary gland
Condition: Breast Cancer

Marker genes (1):
- CD44 (CD44 molecule (IN blood group)): experiment (PMID 34341513)
